resistance to chemicals: decreased (L-canavanine sulfate)
Saccharomyces cerevisiae S288C, Saccharomyces Genome Database phenotype annotations

Parent terms: is a resistance to chemicals: decreased

Genes whose perturbation gives this phenotype (10):
- DOA4 (ubiquitin-specific protease DOA4): null, classical genetics PMID:11076031
- UBP10 (ubiquitin-specific protease UBP10): null, classical genetics PMID:11076031
- UBP15 (ubiquitin-specific protease UBP15): null, classical genetics PMID:11076031
- UBP12 (putative ubiquitin-specific protease UBP12): null, classical genetics PMID:11076031
- UBP3 (mRNA-binding ubiquitin-specific protease UBP3): null, classical genetics PMID:11076031
- UBP13 (ubiquitin-specific protease UBP13): null, classical genetics PMID:11076031
- UBP16 (putative ubiquitin-specific protease UBP16): null, classical genetics PMID:11076031
- UBP11 (ubiquitin-specific protease UBP11): null, classical genetics PMID:11076031
- UBP14 (ubiquitin-specific protease UBP14): null, classical genetics PMID:11076031
- UBP6 (ubiquitin-specific protease UBP6): null, classical genetics PMID:11076031
